GO term: NURF complex
Species: Rattus norvegicus
Database: Gene Ontology annotations
Description: An ISWI complex that contains an ATPase subunit of the ISWI family (SNF2L in mammals), a NURF301 homolog (BPTF in humans), and additional subunits, though the composition of these additional subunits varies slightly with species. NURF is involved in regulation of transcription from TRNA polymerase II promoters.
Identifier: GO:0016589
Synonyms: nucleosome remodeling factor complex
Parent terms: is a ISWI-type complex
Aspect: cellular component
Evidence codes: IBA biological aspect of ancestor; IEA electronic annotation; ISO sequence orthology

Genes annotated directly (1):
- Bptf (bromodomain PHD finger transcription factor): part of, IEA; IBA; ISO

Genes annotated directly: part of, IEA; ISO (4):
- Bacc1 (BPTF associated chromatin complex component 1)
- Rbbp7 (RB binding protein 7, chromatin remodeling factor)
- Rnasek (ribonuclease K)
- Smarca5 (SNF2 related chromatin remodeling ATPase 5)

Genes annotated directly: part of, ISO (4):
Hmgxb4, Rbbp4, Rbbp4l1, Smarca1
